endoplasmic reticulum to Golgi vesicle-mediated transport
Gallus gallus, Gene Ontology annotations

The directed movement of substances from the endoplasmic reticulum (ER) to the Golgi, mediated by COP II vesicles. Small COP II coated vesicles form from the ER and then fuse directly with the cis-Golgi. Larger structures are transported along microtubules to the cis-Golgi.

Identifier: GO:0006888
Synonyms: anterograde (ER to Golgi) transport; anterograde transport, endoplasmic reticulum to Golgi; anterograde transport, ER to Golgi; anterograde vesicle-mediated transport, endoplasmic reticulum to Golgi; anterograde vesicle-mediated transport, ER to Golgi; endoplasmic reticulum to Golgi transport
Parent terms: is a intracellular transport; is a Golgi vesicle transport
Child terms with annotated genes: COPII-coated vesicle budding (19)
Aspect: biological process
Evidence codes: IBA biological aspect of ancestor; IEA electronic annotation; ISS sequence or structural similarity

Genes annotated directly (4):
- VAMP7 (vesicle associated membrane protein 7): involved in, ISS PMID:16495485
- MPPE1 (metallophosphoesterase 1): involved in, IEA; ISS
- SURF4 (surfeit 4): involved in, IEA; ISS
- SEC16B (SEC16 homolog B, endoplasmic reticulum export factor): involved in, IBA; IEA; ISS

Genes annotated directly: involved in, IEA (37):
- GLTP (glycolipid transfer protein)
- SEC23B (Sec23 homolog B, coat complex II component)
- YIPF6 (Yip1 domain family member 6)
- SEC22A (SEC22 homolog A, vesicle trafficking protein)
- VAPB (VAMP associated protein B and C)
- GOLT1B (golgi transport 1B)
- SEC24C (SEC24 homolog C, COPII coat complex component)
- TFG (TRK-fused gene)
- COPA (coatomer protein complex subunit alpha)
- SEC24D (SEC24 homolog D, COPII coat complex component)
- CD81 (CD81 molecule)
- PEF1 (penta-EF-hand domain containing 1)
- SEC23IP (SEC23 interacting protein)
- SEC31A (SEC31 homolog A, COPII coat complex component)
- SEC23A (Sec23 homolog A, coat complex II component)
- ANK1 (ankyrin 1)
- TRAPPC2 (trafficking protein particle complex 2)
- BCAP29 (B-cell receptor associated protein 29)
- ERGIC1 (endoplasmic reticulum-golgi intermediate compartment 1)
- GOSR1 (golgi SNAP receptor complex member 1)
- NRBP1 (nuclear receptor binding protein 1)
- ERGIC3 (ERGIC and golgi 3)
- ERGIC2 (ERGIC and golgi 2)
- CUL3 (cullin 3)
- STX17 (syntaxin 17)
- TRAPPC11 (trafficking protein particle complex 11)
- A0A8V1A7Z6
- SEC24A (SEC24 homolog A, COPII coat complex component)
- YKT6 (YKT6 v-SNARE homolog (S. cerevisiae))
- PDCD6 (programmed cell death 6)
- SPAST (spastin)
- TRAPPC12 (trafficking protein particle complex 12)
- RAB43 (RAB43, member RAS oncogene family)
- GOLT1A (golgi transport 1A)
- SEC24B (SEC24 homolog B, COPII coat complex component)
- SEC31B (SEC31 homolog B, COPII coat complex component)
- TRAPPC2L (trafficking protein particle complex 2 like)

Genes annotated directly: involved in, IBA (20):
ARCN1, COPB1, LMAN2, LMAN2L, MIA2, MIA3, SAR1A, SCFD1, TMED10, TMED11, TMED2, TMED3, TMED6, TMED7, TRAPPC3, TRAPPC3L, TRAPPC5, TRIP11, USO1, ZW10

Genes annotated directly: involved in, IBA; IEA (8):
ACBD3, COG3, PREB, SEC16A, STEEP1, TBC1D20, TRAPPC4, WHAMM

Genes annotated directly: involved in, IEA; IBA (6):
- YIF1B (Yip1 interacting factor homolog B, membrane trafficking protein)
- YIPF4 (Yip1 domain family member 4)
- SEC22C (SEC22 homolog C, vesicle trafficking protein)
- YIPF7 (Yip1 domain family member 7)
- SEC22B (SEC22 homolog B, vesicle trafficking protein)
- YIPF5 (Yip1 domain family member 5)

Further genes annotated to more specific terms (2):
- LRRK2 (leucine rich repeat kinase 2)
- MAPK15 (mitogen-activated protein kinase 15)
